Gene set: mon1-ccz1 complex
Species: Homo sapiens
Database: Harmonizome dataset COMPARTMENTS Text-mining Protein Localization Evidence Scores
Description: A protein complex that functions as a guanine nucleotide exchange factor (GEF) and converts Rab-GDP to Rab-GTP. In S. cerevisiae, this complex consists of at least Mon1 and Ccz1, and serves as a GEF for the Rab Ypt7p. (Gene Ontology, GO_0035658)
Set type: cellular component
Association: protein-cellular component associations from automated text-mining of biomedical literature
Measurement: association by text-mining

Genes (7):
MON1B VPS8 VPS39 MON1A PI3 PIK3C3 CSN1S1
